Organism: Mus musculus
Source: Rat Genome Database disease ontology annotations
Evidence codes: IAGP association of genotype and phenotype; IMP mutant phenotype; ISO sequence orthology

Genes annotated directly (1):
- Ahi1 (Abelson helper integration site 1): IAGP from MouseDO; IMP PMID:21623382; ISO from CTD; 9 more

Disease: Joubert syndrome 3
A Joubert syndrome that has material basis in homozygous mutation in the AHI1 gene on chromosome 6q23.3.
Identifier: DOID:0110998
Synonyms: AHI1-RELATED CONDITION; JBTS3
Parent terms: is a Joubert syndrome; is a ocular motility disease; is a Muscle Hypotonia
